Organism: Homo sapiens
Source: DisGeNET, all sources
Class: Disease or Syndrome

Score 0.3 or more (1):
LAMB2

Score 0.1 to 0.3 (11):
PLCE1, NPHS1, WT1, ADA, ARHGDIA, SGPL1, NUP93, OSGEP, NUP107, WDR73, TP53RK

Score below 0.1, mostly text-mined (10):
- NPHS2 (NPHS2 stomatin family member, podocin)
- ACTN4 (actinin alpha 4)
- FN1 (fibronectin 1)
- ALB (albumin)
- BGN (biglycan)
- DCN (decorin)
- PAX2 (paired box 2)
- WT3 (Wilms tumor-3)
- PDSS2 (decaprenyl diphosphate synthase subunit 2)
- KTWS (Klippel-Trenaunay-Weber syndrome)

Disease: Diffuse mesangial sclerosis (disorder)
UMLS: C0268747
